# nemaline myopathy 7

Organism: Homo sapiens
Source: Rat Genome Database disease ontology annotations
Evidence codes: EXP inferred from experiment; IAGP association of genotype and phenotype

A nemaline myopathy characterized by very early onset of hypotonia and delayed motor development that has material basis in homozygous mutation in the CFL2 gene on chromosome 14q13.

Genes annotated directly (1):
- CFL2 (cofilin 2): EXP from CTD; IAGP from ClinVar; IAGP from OMIM; 5 more

Identifier: DOID:0110934
Synonyms: NEM7; nemaline myopathy 7, autosomal recessive
Parent terms: is a autosomal recessive disease; is a nemaline myopathy
